Organism: Homo sapiens
Source: miEAA, GO Annotations indirect mature

microRNAs (79):
- hsa-let-7b-5p
- hsa-let-7e-5p
- hsa-miR-1-3p
- hsa-miR-103a-3p
- hsa-miR-107
- hsa-miR-122-5p
- hsa-miR-1231
- hsa-miR-1237-3p
- hsa-miR-1251-5p
- hsa-miR-1275
- hsa-miR-1279
- hsa-miR-1296-3p
- hsa-miR-1304-5p
- hsa-miR-130b-5p
- hsa-miR-1324
- hsa-miR-136-5p
- hsa-miR-143-5p
- hsa-miR-149-5p
- hsa-miR-150-5p
- hsa-miR-1827
- hsa-miR-186-5p
- hsa-miR-193b-3p
- hsa-miR-219a-1-3p
- hsa-miR-222-3p
- hsa-miR-24-3p
- hsa-miR-26b-5p
- hsa-miR-29a-3p
- hsa-miR-3135b
- hsa-miR-3166
- hsa-miR-324-5p
- hsa-miR-331-5p
- hsa-miR-335-5p
- hsa-miR-346
- hsa-miR-34a-5p
- hsa-miR-3652
- hsa-miR-3945
- hsa-miR-3976
- hsa-miR-4253
- hsa-miR-4288
- hsa-miR-4430
- hsa-miR-4447
- hsa-miR-4472
- hsa-miR-4481
- hsa-miR-4525
- hsa-miR-4645-5p
- hsa-miR-4665-5p
- hsa-miR-4673
- hsa-miR-4676-5p
- hsa-miR-4678
- hsa-miR-4693-3p
- hsa-miR-4723-5p
- hsa-miR-4745-5p
- hsa-miR-4786-3p
- hsa-miR-501-5p
- hsa-miR-5010-5p
- hsa-miR-504-3p
- hsa-miR-517-5p
- hsa-miR-5681b
- hsa-miR-5694
- hsa-miR-5698
- hsa-miR-575
- hsa-miR-625-5p
- hsa-miR-632
- hsa-miR-6499-3p
- hsa-miR-6736-3p
- hsa-miR-6765-5p
- hsa-miR-6780b-3p
- hsa-miR-6787-3p
- hsa-miR-6825-5p
- hsa-miR-6854-5p
- hsa-miR-6862-5p
- hsa-miR-6868-3p
- hsa-miR-6870-5p
- hsa-miR-7106-5p
- hsa-miR-7111-5p
- hsa-miR-744-5p
- hsa-miR-759
- hsa-miR-765
- hsa-miR-942-5p

microRNA set: delta DNA polymerase complex (GO:0043625)
